microRNA set: low voltage-gated calcium channel activity (GO:0008332)
Species: Homo sapiens
Database: miEAA, GO Annotations indirect mature

microRNAs (14):
hsa-miR-1226-5p, hsa-miR-1268a, hsa-miR-1268b, hsa-miR-3162-3p, hsa-miR-3616-3p, hsa-miR-3937, hsa-miR-4446-5p, hsa-miR-4511, hsa-miR-4710, hsa-miR-4721, hsa-miR-4755-5p, hsa-miR-5006-3p, hsa-miR-542-3p, hsa-miR-6883-3p
